Organism: Homo sapiens
Source: Probes & Drugs

Targets (6):
- CYP2C19 (cytochrome P450 family 2 subfamily C member 19): biochemical pActivity 5.1
- CYP2C9 (cytochrome P450 family 2 subfamily C member 9): biochemical pActivity 5.35
- CYP1A2 (cytochrome P450 family 1 subfamily A member 2): biochemical pActivity 4.85
- CYP3A4 (cytochrome P450 family 3 subfamily A member 4): biochemical pActivity 5.55
- KDM4E (lysine demethylase 4E): biochemical pActivity 4.4
- PTPN11 (protein tyrosine phosphatase non-receptor type 11): biochemical pActivity 4.7

Compound: WAY-622216
